ERGIC3 (Homo sapiens): relations recorded in curated interaction databases

ERGIC3 interacts with ABCB6 (BioGRID) [PMID 26186194]; ABHD16A (IntAct/BioGRID) [PMID 32296183]; ADGRG5 (IntAct/BioGRID) [PMID 28514442, 33961781]; AGPAT4 (IntAct/BioGRID) [PMID 32296183]; AGTRAP (IntAct/BioGRID) [PMID 32296183]; AIG1 (IntAct/BioGRID) [PMID 32296183]; ALG10 (IntAct/BioGRID) [PMID 32296183]; ALG3 (BioGRID) [PMID 26186194]; ANKRD13A (IntAct/BioGRID) [PMID 26186194, 28514442]; ANKRD13D (IntAct/BioGRID) [PMID 26186194, 28514442, 33961781]; AOC2 (IntAct/BioGRID) [PMID 32296183]; APEX1 (BioGRID) [PMID 28986522]; APOC3 (IntAct/BioGRID) [PMID 32296183]; APOD (IntAct/BioGRID) [PMID 32296183]; APOL2 (IntAct) [PMID 32296183]; AQP10 (IntAct/BioGRID) [PMID 32296183]; AQP2 (IntAct/BioGRID) [PMID 32296183]; AQP3 (IntAct/BioGRID) [PMID 32296183]; ARV1 (BioGRID) [PMID 26186194]; ASGR1 (IntAct/BioGRID) [PMID 32296183]; ATF2 (BIND) [PMID 15546613]; ATP1A3 (BioGRID) [PMID 26186194]; ATP1B4 (BioGRID) [PMID 26939788]; ATP6V0C (IntAct) [PMID 32296183]; BCAR1 (BioGRID) [PMID 33001583].
ERGIC3 interacts with BCL2L1 (IntAct/BioGRID) [PMID 32296183]; BCL2L2 (IntAct) [PMID 32296183]; BCL2L2-PABPN1 (IntAct) [PMID 32296183]; BDH1 (IntAct/BioGRID) [PMID 26186194, 28514442, 33961781]; BET1 (IntAct/BioGRID) [PMID 32296183]; BIK (IntAct/BioGRID) [PMID 32296183]; BNIP3 (IntAct/BioGRID) [PMID 32296183]; BSCL2 (BioGRID) [PMID 26186194]; BTN2A2 (IntAct/BioGRID) [PMID 32296183]; BUD31 (IntAct/BioGRID) [PMID 28298427]; C14orf180 (IntAct/BioGRID) [PMID 32296183]; C2 (IntAct/BioGRID) [PMID 32296183]; C2CD2L (IntAct) [PMID 32296183]; C3orf52 (IntAct/BioGRID) [PMID 32296183]; C4orf3 (IntAct/BioGRID) [PMID 32296183]; CALR3 (BioGRID) [PMID 34079125]; CANX (BioGRID) [PMID 35271311]; CCDC167 (IntAct/BioGRID) [PMID 32296183]; CCR2 (IntAct/BioGRID) [PMID 28298427]; CCR4 (IntAct/BioGRID) [PMID 28298427]; CCR8 (IntAct/BioGRID) [PMID 28298427]; CD207 (IntAct/BioGRID) [PMID 32296183]; CD302 (IntAct/BioGRID) [PMID 32296183]; CD81 (IntAct/BioGRID) [PMID 32296183]; CDIPT (IntAct/BioGRID) [PMID 32296183].
ERGIC3 interacts with CDS2 (IntAct/BioGRID) [PMID 32296183]; CFHR5 (IntAct/BioGRID) [PMID 32296183]; CHPT1 (IntAct/BioGRID) [PMID 26186194, 28514442, 33961781]; CHRM4 (IntAct/BioGRID) [PMID 28298427]; CHRNA4 (BioGRID) [PMID 33961781]; CHRNB2 (BioGRID) [PMID 33961781]; CHRND (IntAct/BioGRID) [PMID 28514442]; CIAO2A (IntAct/BioGRID) [PMID 32296183]; CLCA4 (BioGRID) [PMID 32296183]; CLDN19 (IntAct/BioGRID) [PMID 32296183]; CLDN8 (IntAct/BioGRID) [PMID 32296183]; CLDND2 (IntAct/BioGRID) [PMID 32296183]; CLPTM1 (IntAct/BioGRID) [PMID 26186194, 28514442, 33961781]; CMTM5 (IntAct/BioGRID) [PMID 32296183]; CNIH1 (IntAct/BioGRID) [PMID 32296183]; CNIH3 (IntAct/BioGRID) [PMID 32296183]; COL4A5 (IntAct/BioGRID) [PMID 32296183]; COPE (BioGRID) [PMID 33961781]; COPG1 (IntAct/BioGRID) [PMID 28514442, 33961781]; COPZ1 (BioGRID) [PMID 35271311]; COX16 (IntAct/BioGRID) [PMID 26186194, 28514442]; COX20 (IntAct/BioGRID) [PMID 32296183]; CPSF7 (BioGRID) [PMID 22939629]; CREBBP (BIND) [PMID 15616580]; CTSA (BioGRID) [PMID 32296183].
ERGIC3 interacts with CTXN3 (IntAct/BioGRID) [PMID 32296183]; CX3CL1 (BioGRID) [PMID 33961781]; CXorf66 (IntAct/BioGRID) [PMID 32296183]; CYB561 (IntAct/BioGRID) [PMID 32296183]; CYB561D2 (IntAct/BioGRID) [PMID 32296183]; CYBC1 (IntAct/BioGRID) [PMID 32296183]; CYP4F2 (IntAct/BioGRID) [PMID 32296183]; DEFB103A (IntAct/BioGRID) [PMID 32296183]; DEFB103B (IntAct/BioGRID) [PMID 32296183]; DEPTOR (BioGRID) [PMID 35216969]; DNAJC11 (BioGRID) [PMID 26186194]; DOLK (IntAct/BioGRID) [PMID 26186194, 28514442, 33961781]; E2F1 (BIND) [PMID 10766737, 11799067]; E2F2 (BIND) [PMID 10766737]; E2F3 (BIND) [PMID 10766737]; E2F4 (BIND) [PMID 10766737, 11799067, 15525513, 15782160]; EBP (IntAct/BioGRID) [PMID 32296183]; EHHADH (IntAct) [PMID 32296183]; ELP3 (BIND) [PMID 15616580]; EMC6 (IntAct/BioGRID) [PMID 32296183]; EMP1 (IntAct/BioGRID) [PMID 32296183]; EMP3 (IntAct/BioGRID) [PMID 32296183]; ENPP7 (BioGRID) [PMID 33961781]; ENTPD3 (IntAct/BioGRID) [PMID 32296183]; ERBB2 (BIND) [PMID 15380516].
ERGIC3 interacts with ERGIC1 (IntAct/BioGRID/HPRD) [PMID 15308636, 31142615, 34079125]; ERGIC2 (IntAct/BioGRID) [PMID 26186194, 28514442, 31142615, 33961781, 34079125]; EXT1 (IntAct/BioGRID) [PMID 26186194, 28514442, 33961781]; EXTL1 (IntAct/BioGRID) [PMID 32296183]; F2RL1 (IntAct/BioGRID) [PMID 28298427]; FA2H (IntAct/BioGRID) [PMID 32296183]; FAM20C (BioGRID) [PMID 32149426]; FAM3C (IntAct/BioGRID) [PMID 32296183]; FAR2 (BioGRID) [PMID 26186194]; FAXDC2 (IntAct/BioGRID) [PMID 32296183]; FBXO6 (BioGRID) [PMID 32409323]; FETUB (IntAct/BioGRID) [PMID 32296183]; FIS1 (IntAct/BioGRID) [PMID 32296183]; FKBP8 (IntAct/BioGRID) [PMID 32296183]; FLVCR1 (BioGRID) [PMID 26186194, 33961781]; FXYD2 (IntAct/BioGRID) [PMID 32296183]; FXYD3 (IntAct/BioGRID) [PMID 32296183]; FXYD6 (IntAct/BioGRID) [PMID 32296183]; GAST (IntAct/BioGRID) [PMID 32296183]; GET1 (IntAct/BioGRID) [PMID 26186194, 28514442, 33961781]; GIMAP1 (IntAct/BioGRID) [PMID 32296183]; GIMAP5 (IntAct/BioGRID) [PMID 32296183]; GJB2 (IntAct/BioGRID) [PMID 32296183]; GK (BioGRID) [PMID 26186194]; GPAT4 (BioGRID) [PMID 26186194].
ERGIC3 interacts with GPM6B (IntAct/BioGRID) [PMID 32296183]; GPR151 (IntAct/BioGRID) [PMID 32296183]; GPR182 (BioGRID) [PMID 33961781]; GPR35 (IntAct/BioGRID) [PMID 28298427]; GPR37 (IntAct/BioGRID) [PMID 28298427]; GPR45 (BioGRID) [PMID 33961781]; GYPA (IntAct/BioGRID) [PMID 32296183]; H3-3A (BIND) [PMID 15616580]; H3-3B (BIND) [PMID 15616580]; HHATL (IntAct/BioGRID) [PMID 32296183]; HMOX1 (IntAct/BioGRID) [PMID 32296183]; HMOX2 (IntAct/BioGRID) [PMID 32296183]; HP (IntAct/BioGRID) [PMID 31142615]; HS2ST1 (BioGRID) [PMID 33961781]; HSD17B13 (BioGRID) [PMID 33961781]; HSD17B2 (BioGRID) [PMID 33961781]; IFI35 (BIND) [PMID 15380516]; IFITM3 (IntAct/BioGRID) [PMID 32296183]; IGFBP5 (IntAct/BioGRID) [PMID 32296183]; ISG15 (IntAct) [PMID 26259872]; ITGAM (IntAct/BioGRID) [PMID 32296183]; JAGN1 (IntAct/BioGRID) [PMID 32296183]; JUN (BIND) [PMID 15546613]; KCNK1 (IntAct/BioGRID) [PMID 32296183]; LHFPL5 (IntAct/BioGRID) [PMID 32296183].
ERGIC3 interacts with LMBRD2 (IntAct/BioGRID) [PMID 26186194, 28514442, 33961781]; LPAR1 (BioGRID) [PMID 33961781]; LPAR2 (BioGRID) [PMID 33961781]; LPAR3 (IntAct/BioGRID) [PMID 32296183]; LPCAT2 (IntAct/BioGRID) [PMID 32296183]; MARCHF2 (IntAct/BioGRID) [PMID 31142615, 32296183]; MARCHF5 (IntAct/BioGRID) [PMID 32296183]; MFAP3 (IntAct/BioGRID) [PMID 26186194, 28514442, 33961781]; MFF (IntAct/BioGRID) [PMID 32296183]; MFSD6 (IntAct/BioGRID) [PMID 32296183]; MIP (IntAct/BioGRID) [PMID 32296183]; MS4A13 (IntAct/BioGRID) [PMID 32296183]; MTFP1 (BioGRID) [PMID 26186194, 33961781]; MYADM (IntAct/BioGRID) [PMID 32296183]; MYG1 (IntAct) [PMID 32296183]; NDC1 (IntAct/BioGRID) [PMID 26186194, 28514442]; NDRG4 (IntAct/BioGRID) [PMID 32296183]; NDUFB6 (IntAct/BioGRID) [PMID 32296183]; NEU1 (IntAct/BioGRID) [PMID 32296183]; NINJ2 (IntAct/BioGRID) [PMID 32296183]; NKG7 (IntAct/BioGRID) [PMID 32296183]; NR2F2 (IntAct/BioGRID) [PMID 26186194, 28514442, 33961781]; NRG4 (IntAct/BioGRID) [PMID 32296183]; NRM (IntAct/BioGRID) [PMID 32296183]; NSG1 (IntAct/BioGRID) [PMID 32296183].
ERGIC3 interacts with NSG2 (BioGRID) [PMID 33961781]; OGT (BioGRID) [PMID 32994395]; ORMDL1 (IntAct/BioGRID) [PMID 32296183]; ORMDL3 (IntAct/BioGRID) [PMID 32296183]; P2RY2 (BioGRID) [PMID 33961781]; PAM16 (BioGRID) [PMID 26186194]; PAQR5 (IntAct/BioGRID) [PMID 32296183]; PAQR7 (IntAct/BioGRID) [PMID 32296183]; PARL (IntAct/BioGRID) [PMID 26186194, 28514442, 33961781]; PEX11G (IntAct/BioGRID) [PMID 32296183]; PEX16 (IntAct/BioGRID) [PMID 32296183]; PGAP2 (IntAct/BioGRID) [PMID 32296183]; PGAP4 (BioGRID) [PMID 26186194]; PIGU (BioGRID) [PMID 26186194]; PLEKHA4 (BioGRID) [PMID 31091453]; PLLP (IntAct/BioGRID) [PMID 32296183]; PLP1 (IntAct/BioGRID) [PMID 32296183]; PLPP4 (IntAct/BioGRID) [PMID 32296183]; PMP22 (IntAct/BioGRID) [PMID 32296183]; POLR2A (BIND) [PMID 15899964]; POMGNT1 (IntAct/BioGRID) [PMID 32296183]; PPP2R5A (BioGRID) [PMID 33961781]; PRKN (BioGRID) [PMID 35256949]; PSEN2 (BioGRID) [PMID 26186194]; PTPMT1 (BioGRID) [PMID 26186194].
ERGIC3 interacts with PXMP2 (IntAct/BioGRID) [PMID 26186194, 28514442, 33961781]; RBL2 (BIND) [PMID 10766737, 15525513]; RER1 (BioGRID) [PMID 26186194]; RFT1 (IntAct/BioGRID) [PMID 32296183]; RHAG (IntAct/BioGRID) [PMID 32296183]; RIGI (BioGRID) [PMID 32513696]; RNF4 (BioGRID) [PMID 29180619]; RPN1 (BioGRID) [PMID 32788342]; RTP2 (IntAct/BioGRID) [PMID 32296183]; RUSF1 (IntAct/BioGRID) [PMID 32296183]; S1PR4 (BioGRID) [PMID 33961781]; SCARB2 (IntAct/BioGRID) [PMID 32296183]; SCD (IntAct/BioGRID) [PMID 32296183]; SEC22B (IntAct/BioGRID) [PMID 32296183]; SEC23A (IntAct/BioGRID) [PMID 32296183]; SEC61B (BioGRID) [PMID 32788342]; SELENOK (IntAct/BioGRID) [PMID 32296183]; SERP2 (IntAct/BioGRID) [PMID 32296183]; SERPINA1 (IntAct/BioGRID) [PMID 31142615]; SFXN5 (IntAct/BioGRID) [PMID 26186194, 28514442, 32296183, 33961781]; SGPP1 (IntAct/BioGRID) [PMID 26186194, 28514442, 33961781]; SLC13A3 (IntAct/BioGRID) [PMID 32296183]; SLC16A13 (IntAct/BioGRID) [PMID 26186194, 28514442, 33961781]; SLC1A1 (IntAct/BioGRID) [PMID 32296183]; SLC22A15 (BioGRID) [PMID 33961781].
ERGIC3 interacts with SLC22A6 (IntAct/BioGRID) [PMID 28514442, 33961781]; SLC25A17 (BioGRID) [PMID 26186194]; SLC25A46 (IntAct/BioGRID) [PMID 26186194, 28514442]; SLC25A6 (IntAct/BioGRID) [PMID 28514442]; SLC26A2 (IntAct/BioGRID) [PMID 26186194, 28514442, 33961781]; SLC29A2 (IntAct/BioGRID) [PMID 32296183]; SLC30A8 (IntAct) [PMID 32296183]; SLC30A9 (IntAct/BioGRID) [PMID 26186194, 28514442, 33961781]; SLC35A1 (IntAct/BioGRID) [PMID 32296183]; SLC35A4 (IntAct/BioGRID) [PMID 32296183]; SLC35B2 (IntAct/BioGRID) [PMID 32296183]; SLC35B4 (IntAct/BioGRID) [PMID 32296183]; SLC38A10 (BioGRID) [PMID 26186194]; SLC38A7 (IntAct/BioGRID) [PMID 32296183]; SLC39A8 (IntAct/BioGRID) [PMID 28514442]; SLC41A1 (IntAct/BioGRID) [PMID 32296183]; SLC41A2 (IntAct/BioGRID) [PMID 32296183]; SLC49A3 (IntAct/BioGRID) [PMID 32296183]; SMAGP (IntAct/BioGRID) [PMID 32296183]; SMARCA4 (BIND) [PMID 15616580]; SMCO4 (IntAct/BioGRID) [PMID 32296183]; SMIM1 (IntAct/BioGRID) [PMID 32296183]; SMIM3 (IntAct/BioGRID) [PMID 32296183]; SNORC (IntAct/BioGRID) [PMID 32296183]; SPN (IntAct/BioGRID) [PMID 32296183].
ERGIC3 interacts with SPPL2B (IntAct/BioGRID) [PMID 28514442, 33961781]; SSR1 (IntAct/BioGRID) [PMID 28514442]; STARD3 (IntAct/BioGRID) [PMID 26186194, 28514442, 33961781]; STARD3NL (BioGRID) [PMID 33961781]; STATH (IntAct/BioGRID) [PMID 32296183]; STOM (IntAct/BioGRID) [PMID 26186194, 28514442]; STX12 (IntAct/BioGRID) [PMID 32296183]; STX1B (IntAct/BioGRID) [PMID 32296183]; STX3 (IntAct/BioGRID) [PMID 32296183]; STX8 (IntAct/BioGRID) [PMID 32296183]; SYNGR1 (IntAct/BioGRID) [PMID 32296183, 33961781]; SYNJ2BP (IntAct/BioGRID) [PMID 32296183]; SYS1 (IntAct/BioGRID) [PMID 32296183]; TAF1 (BIND) [PMID 15899964]; TAP1 (IntAct/BioGRID) [PMID 32296183]; TCTN3 (IntAct/BioGRID) [PMID 26638075]; TECR (IntAct/BioGRID) [PMID 32296183]; TF (IntAct/BioGRID) [PMID 32296183]; TGOLN2 (BioGRID) [PMID 35696571]; THBD (IntAct/BioGRID) [PMID 32296183]; TIMM29 (IntAct/BioGRID) [PMID 28514442]; TM4SF4 (IntAct/BioGRID) [PMID 32296183]; TMED2 (BioGRID) [PMID 33961781]; TMEM100 (IntAct/BioGRID) [PMID 32296183]; TMEM106B (BioGRID) [PMID 33545068].
ERGIC3 interacts with TMEM107 (IntAct/BioGRID) [PMID 32296183]; TMEM109 (IntAct/BioGRID) [PMID 32296183]; TMEM120B (IntAct/BioGRID) [PMID 32296183]; TMEM128 (IntAct/BioGRID) [PMID 32296183]; TMEM141 (IntAct/BioGRID) [PMID 32296183]; TMEM14A (IntAct/BioGRID) [PMID 32296183]; TMEM14B (IntAct/BioGRID) [PMID 32296183]; TMEM179B (IntAct/BioGRID) [PMID 32296183]; TMEM184B (IntAct/BioGRID) [PMID 26186194, 28514442, 33961781]; TMEM186 (BioGRID) [PMID 26186194]; TMEM192 (IntAct/BioGRID) [PMID 26186194, 28514442, 33961781]; TMEM203 (IntAct/BioGRID) [PMID 32296183]; TMEM218 (IntAct/BioGRID) [PMID 32296183]; TMEM222 (IntAct/BioGRID) [PMID 32296183]; TMEM223 (IntAct/BioGRID) [PMID 26186194, 28514442, 33961781]; TMEM229B (IntAct/BioGRID) [PMID 32296183]; TMEM243 (IntAct/BioGRID) [PMID 32296183]; TMEM42 (IntAct/BioGRID) [PMID 32296183]; TMEM60 (IntAct/BioGRID) [PMID 32296183]; TMEM65 (IntAct/BioGRID) [PMID 32296183]; TMEM86A (IntAct/BioGRID) [PMID 32296183]; TMEM86B (IntAct/BioGRID) [PMID 32296183]; TMEM87A (IntAct/BioGRID) [PMID 26186194, 28514442, 33961781]; TMEM97 (IntAct/BioGRID) [PMID 32296183]; TMUB2 (IntAct/BioGRID) [PMID 32296183].
ERGIC3 interacts with TNFRSF10C (IntAct/BioGRID) [PMID 32296183]; TOMM22 (BioGRID) [PMID 31536960]; TOMM6 (IntAct/BioGRID) [PMID 32296183]; TRAM1L1 (IntAct/BioGRID) [PMID 32296183]; TRAPPC5 (IntAct/BioGRID) [PMID 28514442]; TRARG1 (BioGRID) [PMID 32296183]; TRIM25 (BioGRID) [PMID 29117863]; TRIM32 (IntAct/BioGRID) [PMID 32296183]; TRIM67 (BioGRID) [PMID 36215168]; TSPAN33 (IntAct/BioGRID) [PMID 32296183]; TSPO2 (IntAct/BioGRID) [PMID 32296183]; UBE2J1 (IntAct) [PMID 32296183]; UBIAD1 (IntAct/BioGRID) [PMID 32296183]; UBQLN2 (BioGRID) [PMID 30442662]; UNC50 (IntAct/BioGRID) [PMID 32296183]; UNC93B1 (IntAct/BioGRID) [PMID 32296183]; UPK2 (BioGRID) [PMID 33961781]; VAC14 (IntAct/BioGRID) [PMID 28514442, 33961781]; VAMP1 (IntAct/BioGRID) [PMID 32296183]; VAMP2 (IntAct/BioGRID) [PMID 32296183]; VAMP3 (IntAct/BioGRID) [PMID 32296183]; VAMP4 (IntAct/BioGRID) [PMID 32296183]; VAMP5 (IntAct/BioGRID) [PMID 32296183, 33961781]; VKORC1 (IntAct) [PMID 32296183]; VKORC1L1 (IntAct/BioGRID) [PMID 32296183].
ERGIC3 interacts with VMP1 (IntAct/BioGRID) [PMID 26186194, 32296183, 33961781]; VSTM1 (IntAct/BioGRID) [PMID 32296183]; VTI1B (IntAct/BioGRID) [PMID 32296183]; YIF1A (IntAct/BioGRID) [PMID 32296183]; YIPF1 (IntAct/BioGRID) [PMID 32296183]; YIPF2 (IntAct/BioGRID) [PMID 32296183]; YIPF3 (IntAct/BioGRID) [PMID 26186194, 28514442, 33961781]; YIPF4 (IntAct/BioGRID) [PMID 32296183]; YIPF6 (IntAct/BioGRID) [PMID 32296183]; ZDHHC15 (IntAct/BioGRID) [PMID 32296183]; ZDHHC21 (IntAct/BioGRID) [PMID 32296183]; ZFPL1 (IntAct/BioGRID) [PMID 28514442, 32296183, 33961781].
ERGIC3 is in a complex with ERGIC2 (IntAct) [PMID 14681455, 31142615].